Organism: Homo sapiens
Source: DisGeNET, all sources
Class: Anatomical Abnormality

Score 0.1 to 0.3 (10):
CD28, CTLA4, GUSB, HLA-B, TNFRSF1B, ELP1, IKZF1, PTPN22, GPKOW, FLCN

Disease: Abnormality of the pleura
UMLS: C4025726
